prolactin receptor activity (GO:0004925)
Mus musculus, miEAA, GO Annotations indirect mature

microRNAs (13):
- mmu-miR-184-3p
- mmu-miR-1843a-5p
- mmu-miR-1903
- mmu-miR-1949
- mmu-miR-1955-3p
- mmu-miR-207
- mmu-miR-28a-5p
- mmu-miR-296-5p
- mmu-miR-450b-3p
- mmu-miR-466l-3p
- mmu-miR-5101
- mmu-miR-692
- mmu-miR-708-5p
